GO term: negative regulation of neuronal action potential
Species: Rattus norvegicus
Database: Gene Ontology annotations
Description: Any process that stops, prevents or reduces the frequency, rate or extent of neuronal action potential.
Identifier: GO:1904456
Synonyms: down regulation of neuronal action potential; down-regulation of neuronal action potential; downregulation of neuronal action potential
Parent terms: is a negative regulation of action potential; is a negative regulation of transmission of nerve impulse; is a regulation of neuronal action potential
Regulates: negatively regulates neuronal action potential
Aspect: biological process
Evidence codes: IMP mutant phenotype; ISO sequence orthology

Genes annotated directly (4):
- Cntnap2 (contactin associated protein 2): involved in, ISO
- Kcnc4 (potassium voltage-gated channel subfamily C member 4): involved in, IMP PMID:18048010
- Npy2r (neuropeptide Y receptor Y2): involved in, ISO
- Pyy (peptide YY): involved in, ISO
